Organism: Homo sapiens
Source: Enrichr library Rummagene signatures
Set type: gene sets mined from supplementary tables of open-access papers
Resource: https://rummagene.com/

Labelled down (53):
- ABCG1 (ATP binding cassette subfamily G member 1)
- ACADSB (acyl-CoA dehydrogenase short/branched chain)
- ACHE (acetylcholinesterase (Yt blood group))
- ALDH7A1 (aldehyde dehydrogenase 7 family member A1)
- ARHGAP19 (Rho GTPase activating protein 19)
- ARMCX5 (armadillo repeat containing X-linked 5)
- AVPI1 (arginine vasopressin induced 1)
- CCNE1 (cyclin E1)
- CDHR3 (cadherin related family member 3)
- CENPF (centromere protein F)
- CLIC4 (CLIC family member 4)
- DISC1 (DISC1 scaffold protein)
- DOK2 (docking protein 2)
- FER (FER tyrosine kinase)
- FHL2 (four and a half LIM domains 2)
- FOXN3 (forkhead box N3)
- GKAP1 (G kinase anchoring protein 1)
- GPAT3 (glycerol-3-phosphate acyltransferase 3)
- H1-5 (H1.5 linker histone, cluster member)
- H2BC5 (H2B clustered histone 5)
- HIP1 (huntingtin interacting protein 1)
- KCNAB1 (potassium voltage-gated channel subfamily A regulatory beta subunit 1)
- KNL1 (kinetochore scaffold 1)
- KRT2 (keratin 2)
- LIMA1 (LIM domain and actin binding 1)
- LIX1L (limb and CNS expressed 1 like)
- LRRC2 (leucine rich repeat containing 2)
- MAP1A (microtubule associated protein 1A)
- MAPK13 (mitogen-activated protein kinase 13)
- MBNL2 (muscleblind like splicing regulator 2)
- MIB1 (MIB E3 ubiquitin protein ligase 1)
- MIER3 (MIER family member 3)
- NAGS (N-acetylglutamate synthase)
- NEK2 (NIMA related kinase 2)
- OSBPL11 (oxysterol binding protein like 11)
- PBXIP1 (PBX homeobox interacting protein 1)
- PERP (p53 apoptosis effector related to PMP22)
- PHLDA1 (pleckstrin homology like domain family A member 1)
- PIP4P2 (phosphatidylinositol-4,5-bisphosphate 4-phosphatase 2)
- PLEKHB1 (pleckstrin homology domain containing B1)
- PRCP (prolylcarboxypeptidase)
- PTPRJ (protein tyrosine phosphatase receptor type J)
- RASAL1 (RAS protein activator like 1)
- SH2D3C (SH2 domain containing 3C)
- SIRPB1 (signal regulatory protein beta 1)
- SIRPG (signal regulatory protein gamma)
- SLC26A11 (solute carrier family 26 member 11)
- SNED1 (sushi, nidogen and EGF like domains 1)
- TMEM45B (transmembrane protein 45B)
- TP53INP2 (tumor protein p53 inducible nuclear protein 2)
- TRAF3IP2 (TRAF3 interacting protein 2)
- TSPAN2 (tetraspanin 2)
- ZNF784 (zinc finger protein 784)

Set: PMC9327741-Table 1.xlsx-Table S5 DOWN By IL-6-Unnamed 6
Study: PMC9327741
